Set: chromosome organization (GO:0051276)
Species: Saccharomyces cerevisiae
Database: YeastEnrichr library GO Biological Process 2018
Set type: genes annotated to a Gene Ontology biological process

Genes (47):
BRN1, BUB1, CSM3, ECM11, ECO1, FOB1, GLE2, GMC1, GMC2, HMO1, INN1, KAE1, KEG1, LOH1, MAD2, MCM5, MLP2, MRC1, MSH2, MSH3, MSH6, NUF2, NUP1, NUP133, NUP157,
NUP170, NUP2, NUP42, NUP60, PIF1, PUT3, RAD14, RAD16, RAD7, SCC2, SGO1, SGS1, SIR1, SMC2, SMC4, SWC4, TOF1, TOP2, TRS23, YCG1, YCS4, YTM1
